# WAY-344968

Organism: Homo sapiens
Source: Probes & Drugs

Targets (4):
- KMT2A (lysine methyltransferase 2A): biochemical pActivity 4.55
- MAPT (microtubule associated protein tau): biochemical pActivity 5.55
- POLB (DNA polymerase beta): biochemical pActivity 6.05
- MEN1 (menin 1): biochemical pActivity 4.55
